# GPR155

Organism: Homo sapiens
Source: miEAA, miRTarBase mature

microRNAs (93):
- hsa-miR-431-5p
- hsa-miR-373-3p
- hsa-miR-143-5p
- hsa-miR-520g-3p
- hsa-miR-384
- hsa-miR-6809-3p
- hsa-miR-3665
- hsa-miR-6829-3p
- hsa-miR-6776-3p
- hsa-miR-6736-3p
- hsa-miR-367-5p
- hsa-miR-302b-3p
- hsa-miR-520e-3p
- hsa-miR-6805-3p
- hsa-miR-6811-5p
- hsa-miR-6514-5p
- hsa-miR-129-5p
- hsa-miR-484
- hsa-miR-302e
- hsa-miR-520b-3p
- hsa-miR-6506-5p
- hsa-miR-520c-3p
- hsa-miR-4695-3p
- hsa-miR-6839-3p
- hsa-miR-372-3p
- hsa-miR-8082
- hsa-miR-5691
- hsa-miR-4731-5p
- hsa-miR-3155b
- hsa-miR-186-3p
- hsa-miR-93-5p
- hsa-miR-1304-3p
- hsa-miR-564
- hsa-miR-4772-3p
- hsa-miR-3934-3p
- hsa-miR-519d-3p
- hsa-miR-504-3p
- hsa-miR-520d-3p
- hsa-miR-5589-5p
- hsa-miR-657
- hsa-miR-1178-3p
- hsa-miR-3685
- hsa-miR-6791-3p
- hsa-miR-6890-3p
- hsa-miR-29b-1-5p
- hsa-miR-106b-5p
- hsa-miR-4534
- hsa-miR-6511b-5p
- hsa-miR-5002-5p
- hsa-miR-659-3p
- hsa-miR-411-5p
- hsa-miR-660-3p
- hsa-miR-5089-5p
- hsa-miR-4430
- hsa-miR-4753-3p
- hsa-miR-6787-3p
- hsa-miR-130b-5p
- hsa-miR-450a-5p
- hsa-miR-5001-3p
- hsa-miR-122-5p
- hsa-miR-17-5p
- hsa-miR-6778-3p
- hsa-miR-520a-3p
- hsa-miR-5698
- hsa-miR-3155a
- hsa-miR-5693
- hsa-miR-1267
- hsa-miR-4775
- hsa-miR-302d-3p
- hsa-miR-6855-5p
- hsa-miR-498-5p
- hsa-miR-3135b
- hsa-miR-4768-5p
- hsa-miR-106a-5p
- hsa-miR-891a-3p
- hsa-miR-512-3p
- hsa-miR-6833-3p
- hsa-miR-6499-3p
- hsa-miR-6836-3p
- hsa-miR-3194-3p
- hsa-miR-520h
- hsa-miR-20a-5p
- hsa-miR-302c-3p
- hsa-miR-20b-5p
- hsa-miR-193b-5p
- hsa-miR-619-5p
- hsa-miR-302a-3p
- hsa-miR-526b-3p
- hsa-miR-6890-5p
- hsa-miR-3652
- hsa-miR-29b-2-5p
- hsa-miR-3170
- hsa-miR-6832-5p
